Gene list: phosphorelay sensor kinase activity
Species: Homo sapiens
Database: Harmonizome dataset GO Molecular Function Annotations 2015
Description: Catalysis of the phosphorylation of a histidine residue in response to detection of an extracellular signal such as a chemical ligand or change in environment, to initiate a change in cell state or activity. The two-component sensor is a histidine kinase that autophosphorylates a histidine residue in its active site. The phosphate is then transferred to an aspartate residue in a downstream response regulator, to trigger a response. (Gene Ontology, GO_0000155)
Link: http://amigo.geneontology.org/amigo/term/GO:0000155
Set type: molecular function

Genes (8):
CNTLN, KCNH3, KCNH5, CASS4, KCNH4, KCNH8, KCNH2, KCNH1
